adult head (part 5 of 6)
Drosophila melanogaster, Alliance of Genome Resources curated wild-type expression

Head of the adult organism.

Identifier: FBbt:00003007
Parent terms: is a head; is a adult tagma
Child terms with annotated genes: adult head segment (456); adult brain (1177); ocellar nerve (4); adult antennal nerve (10); adult pharyngeal nerve (3); accessory pharyngeal nerve (2); adult labial nerve (4); adult labial sensory neuron (27); adult maxillary nerve (3); adult external head (360); eye (358); head air sac (3); adult head sensillum (355); adult pericerebral fat mass (2); adult somatic muscle of head (10); adult labral nerve (1); adult frontal nerve (1)
Further genes annotated only to more specific terms: 715

Genes expressed here, continued:
- CG30491 (uncharacterized protein): (adult stage, mass spec)
- CG9444: (adult stage, mass spec)
- Hmbs: (adult stage, mass spec)
- iPLA2-VIA: (adult stage, mass spec)
- nAChRbeta2: (adult stage, mass spec)
- CG5167: (adult stage, mass spec)
- Ugt49C1: (adult stage, mass spec)
- CG4593: (adult stage, mass spec)
- CG1703: (adult stage, mass spec)
- bur: (adult stage, mass spec)
- xit: (adult stage, mass spec)
- CG10252: (adult stage, mass spec)
- CG9917: (adult stage, mass spec)
- Adss: (adult stage, mass spec)
- CG33217: (adult stage, mass spec)
- NO66: (adult stage, mass spec)
- Coq9: (adult stage, mass spec)
- mRpS29 (mitochondrial ribosomal protein S29): (adult stage, mass spec)
- CG9330: (adult stage, mass spec)
- lncRNA:SMRG: (adult stage, RT-PCR) PMID:30526271
- CG32487: (adult stage, mass spec)
- qkr58E-2: (adult stage, mass spec)
- TotC: (adult stage, mass spec)
- COX7B: (adult stage, mass spec)
- nemy: (adult stage, mass spec)
- Abcd1 (ATP binding cassette subfamily D member 1): (adult stage, mass spec)
- Sfp38D: (adult stage, mass spec)
- CG11562: (adult stage, mass spec)
- Rs1: (adult stage, mass spec)
- qvr: (adult stage, mass spec)
- alphaCOP: (adult stage, mass spec)
- Idh3b: (adult stage, mass spec)
- tzn: (adult stage, mass spec)
- sun: (adult stage, mass spec)
- Pal1: (adult stage, western) PMID:15198673
- CIA30: (adult stage, mass spec)
- Reg-9: (adult stage, northern) PMID:8749395
- mRpL17: (adult stage, mass spec)
- RhoGDI: (adult stage, mass spec)
- Hibch: (adult stage, mass spec)
- Fkbp59: (adult stage, mass spec)
- ninaA: (adult stage, northern) PMID:2664782; (adult stage, mass spec); 1 more
- Nepl18: (adult stage, mass spec)
- Swim: (adult stage, mass spec)
- Arl6IP1: (adult stage, mass spec)
- Hsc70-3: (adult stage, mass spec)
- Nha1: (adult stage, mass spec)
- Syx18: (adult stage, mass spec)
- Creld: (adult stage, mass spec)
- CG3862: (adult stage, mass spec)
- CG6236: (adult stage, mass spec)
- SsRbeta: (adult stage, mass spec)
- CCT5: (adult stage, mass spec)
- CG42322: (adult stage, mass spec)
- Arr2: (adult stage, mass spec)
- Sec20 (Secretory 20): (adult stage, mass spec)
- PH4alphaEFB: (adult stage, mass spec)
- Ttd14: (adult stage, mass spec)
- CG10748: (adult stage, mass spec)
- WASp: (adult stage, mass spec)
- Cndp2: (adult stage, mass spec)
- Tsp74F: (adult stage, mass spec)
- poe: (adult stage, mass spec)
- CG14721: (adult stage, mass spec)
- CG13326: (adult stage, mass spec)
- CG11961: (adult stage, mass spec)
- Axs: (adult stage, mass spec)
- ABCB7: (adult stage, mass spec)
- RhoGAP1A: (adult stage, mass spec)
- CG44242: (adult stage, mass spec)
- CG32820: (adult stage, mass spec)
- ND-51L1 (NADH dehydrogenase (ubiquinone) 51 kDa subunit-like 1): (adult stage, mass spec)
- mthl10: (adult stage, mass spec)
- dop: (adult stage, mass spec)
- TRAM: (adult stage, mass spec)
- S6kII: (adult stage, mass spec); (adult stage, RT-PCR) PMID:19144847; 1 more
- Acer: (adult stage, mass spec)
- Elk: (adult stage, mass spec)
- CG42258: (adult stage, mass spec)
- Roe1: (adult stage, mass spec)
- slif: (adult stage, northern) PMID:17443808; (adult stage, mass spec)
- LPCAT: (adult stage, mass spec)
- CG12096: (adult stage, mass spec)
- Uxs: (adult stage, mass spec)
- CG43901: (adult stage, mass spec)
- wat: (adult stage, mass spec)
- CG17560: (adult stage, mass spec)
- CG41099: (adult stage, mass spec)
- wls: (adult stage, mass spec)
- CG42237: (adult stage, mass spec)
- Abcd3: (adult stage, mass spec)
- Mulk: (adult stage, mass spec)
- Cyp12a4: (adult stage, mass spec)
- CG8547: (adult stage, mass spec)
- oys: (adult stage, mass spec)
- CG7120: (adult stage, mass spec)
- 14-3-3zeta: (adult stage, RNA in situ) PMID:1349290; (adult stage, mass spec)
- CG30103: (adult stage, mass spec)
- CNT1: (adult stage, mass spec)
- Ent2: (adult stage, mass spec)
- alphaTry: (adult stage, mass spec)
- Gs1: (adult stage, mass spec)
- eys: (adult stage, mass spec)
- CG31524: (adult stage, mass spec)
- Tdh: (adult stage, mass spec)
- CG5282: (adult stage, mass spec)
- CG5885: (adult stage, mass spec)
- sfl: (adult stage, mass spec)
- Alk: (adult stage, mass spec)
- rdgA: (adult stage, mass spec); (adult stage, northern) PMID:8248222
- lovit: (adult stage, mass spec)
- CG6983: (adult stage, mass spec)
- CG7579: (adult stage, mass spec)
- CG6432: (adult stage, mass spec)
- pnut: (adult stage, mass spec)
- CG3473: (adult stage, mass spec)
- Prat: (adult stage, mass spec)
- anchor: (adult stage, mass spec)
- CG5504: (adult stage, mass spec)
- CG3652: (adult stage, mass spec)
- CG13654: (adult stage, mass spec)
- Dnaaf5: (adult stage, mass spec)
- ATP8B: (adult stage, mass spec)
- CG11892: (adult stage, mass spec)
- Cyp6g1: (adult stage, mass spec)
- PsGEF: (adult stage, mass spec)
- Hrb98DE: (adult stage, mass spec)
- mio: (adult stage, mass spec)
- CG17684: (adult stage, mass spec)
- CG32638: (adult stage, mass spec)
- CG31249: (adult stage, mass spec)
- pyd: (adult stage, mass spec)
- CG9360: (adult stage, mass spec)
- CG33340: (adult stage, mass spec)
- DCTN4-p62: (adult stage, mass spec)
- ND-B15: (adult stage, mass spec)
- CG8654: (adult stage, mass spec)
- cue: (adult stage, mass spec)
- CG32643: (adult stage, mass spec)
- Arp10: (adult stage, mass spec)
- CG1468: (adult stage, mass spec)
- CG8613: (adult stage, mass spec)
- Vps51: (adult stage, mass spec)
- HDAC6: (adult stage, mass spec)
- Kpc1: (adult stage, mass spec)
- Prx4: (adult stage, mass spec)
- Sf3a1: (adult stage, mass spec)
- zip: (adult stage, mass spec)
- Cpr30F: (adult stage, mass spec)
- ninaE: (pharate adult stage P12(ii), western) PMID:23352167; (pharate adult stage P15(i), western) PMID:23352167; 15 more
- CG7685: (adult stage, mass spec)
- Doa: (adult stage, western) PMID:11014821; (adult stage, northern) PMID:7926721; 1 more
- CG31221: (adult stage, mass spec)
- Jon65Aiv: (adult stage, mass spec)
- blot: (adult stage, northern) PMID:17443808
- Ggt-1: (adult stage, mass spec)
- Galk: (adult stage, mass spec)
- hebe (hebe): (adult stage, mass spec)
- CG44837: (adult stage, mass spec)
- RIC-3: (adult stage, mass spec)
- su(r) (suppressor of rudimentary): (adult stage, northern) PMID:8749395; (adult stage, mass spec)
- TpnC47D: (adult stage, mass spec)
- disp: (adult stage, mass spec)
- CG11878: (adult stage, mass spec)
- Prosalpha1R: (adult stage, mass spec)
- bun: (adult stage, mass spec)
- Fdh: (adult stage, mass spec)
- Apoltp: (adult stage, mass spec)
- CG7953: (adult stage, mass spec)
- Srp54k: (adult stage, mass spec)
- mRpS22: (adult stage, mass spec)
- HIP-R: (adult stage, mass spec)
- Flad1: (adult stage, mass spec)
- Irk2: (adult stage, mass spec)
- CG9547: (adult stage, mass spec)
- CG2310 (uncharacterized protein): (adult stage, mass spec)
- CG4629 (uncharacterized protein): (adult stage, mass spec)
- eIF3c: (adult stage, mass spec)
- Ptp69D: (adult stage, mass spec)
- igl: (adult stage, mass spec)
- CG2150: (adult stage, mass spec)
- CG5131: (adult stage, mass spec)
- ND-AGGG: (adult stage, mass spec)
- Usp10: (adult stage, mass spec)
- Treh (Trehalase): (adult stage, mass spec)
- r: (adult stage, mass spec)
- Herc4: (adult stage, RT-PCR) PMID:26508789
- gudu: (adult stage, mass spec)
- CG17726: (adult stage, mass spec)
- Tengl1: (adult stage, mass spec)
- His1:CG33852: (adult stage, mass spec)
- Stt3A: (adult stage, mass spec)
- 2mit: (adult stage, northern) PMID:24098788
- eEF2: (adult stage, mass spec)
- Cdc37: (adult stage, mass spec)
- 18w: (adult stage, mass spec)
- Gbp3: (adult stage, mass spec)
- CG18747: (adult stage, mass spec)
- Ddx1: (adult stage, mass spec)
- FASN3: (adult stage, mass spec)
- mt:ND1 (mitochondrial NADH-ubiquinone oxidoreductase chain 1): (adult stage, mass spec)
- CG16700: (adult stage, northern) PMID:17443808; (adult stage, mass spec)
- Vps4: (adult stage, mass spec)
- Nph: (adult stage, mass spec)
- Fur1: (adult stage, mass spec)
- RpLP1: (adult stage, mass spec)
- CG42379: (adult stage, mass spec)
- mino: (adult stage, mass spec)
- ATPsynbetaL: (adult stage, mass spec)
- CG1824: (adult stage, mass spec)
- CG7255 (uncharacterized protein): (adult stage, northern) PMID:17443808
- PGS1: (adult stage, mass spec)
- Cpr67B: (adult stage, mass spec)
- nAChRalpha6: (adult stage, mass spec)
- CG2747: (adult stage, mass spec)
- fan: (adult stage, mass spec)
- CG6415: (adult stage, mass spec)
- Ugt36D1: (adult stage, mass spec)
- nahoda: (adult stage, mass spec)
- CG10184: (adult stage, mass spec)
- Ugt37C2: (adult stage, mass spec)
- CG6154: (adult stage, mass spec)
- Amph (Amphiphysin): (adult stage, mass spec); (adult stage, immunohistochemistry) PMID:11748137
- Myo10A: (adult stage, mass spec)
- RhoGAP100F: (adult stage, mass spec); (adult stage, western) PMID:20176924
- CG12531: (adult stage, mass spec); (adult stage, northern) PMID:17443808
- Sfp26Ad: (adult stage, mass spec)
- CG15814: (adult stage, mass spec)
- Yp3: (adult stage, mass spec)
- Acp53C14c: (adult stage, mass spec)
- Nopp140: (adult stage, mass spec)
- CG14715: (adult stage, mass spec)
- Acox3: (adult stage, mass spec)
- Vha36-1: (adult stage, mass spec)
- CG31998: (adult stage, mass spec)
- Vti1a: (adult stage, mass spec)
- Octalpha2R: (adult stage, mass spec); (adult stage, RT-PCR) PMID:28942992
- CG17637: (adult stage, mass spec)
- CG15386: (adult stage, mass spec)
- rut: (adult stage, mass spec)
- endos: (adult stage, mass spec)
- Wdr37 (WD repeat domain 37): (adult stage, mass spec)
- CG8343: (adult stage, mass spec)
- sbr: (adult stage, northern) PMID:20214956
- CG34015: (adult stage, mass spec)
- mRpL10: (adult stage, mass spec)
- MICU1: (adult stage, mass spec)
- Pde9: (adult stage, mass spec)
- Ide: (adult stage, mass spec)
- CG13743: (adult stage, mass spec); (adult stage, northern) PMID:17443808
- CG7910: (adult stage, mass spec)
- Hmgcl: (adult stage, mass spec)
- CG34348: (adult stage, mass spec)
- Acp36DE: (adult stage, mass spec)
- mRpL39: (adult stage, mass spec)
- Nurf-38 (Nucleosome remodeling factor - 38kD): (adult stage, mass spec)
- Vha100-2: (adult stage, mass spec)
- Gyc76C: (adult stage, mass spec)
- Men-b: (adult stage, mass spec)
- CG3860: (adult stage, mass spec)
- Pde6: (adult stage, mass spec)
- dao: (adult stage, mass spec)
- CG31729 (uncharacterized protein): (adult stage, mass spec)
- beat-IIb: (adult stage, mass spec)
- CG5969: (adult stage, mass spec)
- zyd: (adult stage, mass spec)
- CG4546: (adult stage, mass spec)
- Dip-C: (adult stage, mass spec)
- eIF2beta: (adult stage, mass spec)
- pippin: (adult stage, mass spec)
- bchs (blue cheese): (adult stage, mass spec); (adult stage, RT-PCR) PMID:18059160
- bw (brown): (adult stage, mass spec)
- CG7755 (uncharacterized protein): (adult stage, mass spec)
- Cpr62Bc: (adult stage, mass spec)
- IntS11: (adult stage, mass spec)
- Non1: (adult stage, mass spec)
- wds: (adult stage, mass spec)
- Rint1 (RAD50 interactor 1): (adult stage, mass spec)
- CG31321: (adult stage, mass spec)
- Hsepi: (adult stage, mass spec)
- Nepl16: (adult stage, mass spec)
- side-III: (adult stage, mass spec)
- RpS16: (adult stage, mass spec)
- rdgC: (adult stage, mass spec)
- CG2915: (adult stage, mass spec)
- Nubpl: (adult stage, mass spec)
- CG5065: (adult stage, mass spec)
- CG40472: (adult stage, mass spec)
- l(2)03659: (adult stage, mass spec)
- CG6454: (adult stage, mass spec)
- CG13255: (adult stage, mass spec)
- Ekar: (adult stage, mass spec)
- CG5346: (adult stage, mass spec)
- ND-49: (adult stage, mass spec)
- CG18324: (adult stage, mass spec)
- larp: (adult stage, mass spec)
- CG14312: (adult stage, mass spec)
- Su(dx): (adult stage, mass spec)
- CG5554: (adult stage, mass spec)
- CG8858: (adult stage, mass spec)
- Atg9: (adult stage, mass spec)
- CG32445: (adult stage, mass spec)
- CG5068: (adult stage, mass spec)
- Syn2 (Syntrophin-like 2): (adult stage, mass spec)
- CG31693: (adult stage, mass spec)
- CadN2: (adult stage, mass spec)
- Dic1: (adult stage, mass spec)
- Kap-alpha1: (adult stage, mass spec)
- Prosbeta5: (adult stage, mass spec)
- CG10064: (adult stage, mass spec)
- Nt5c: (adult stage, mass spec)
- ND-42: (adult stage, mass spec)
- 5-HT1A: (adult stage, mass spec)
- Cyp12b2: (adult stage, mass spec)
- Nepl11: (adult stage, mass spec)
- CG6337: (adult stage, mass spec)
- Rab4: (adult stage, mass spec)
- Not1: (adult stage, mass spec)
- RpS3: (adult stage, mass spec)
- CG17883: (adult stage, mass spec)
- kek1: (adult stage, mass spec)
- CG43373 (uncharacterized protein): (adult stage, mass spec)
- CG3847: (adult stage, mass spec)
- RpS17: (adult stage, mass spec)
- CG7806: (adult stage, mass spec)
- CG7720: (adult stage, mass spec)
- CG6830: (adult stage, mass spec)
- Rab11: (adult stage, mass spec)
- RpS15Aa: (adult stage, mass spec)
- bero: (adult stage, mass spec)
- CG15890 (uncharacterized protein): (adult stage, mass spec)
- RhoGAPp190: (adult stage, mass spec)
- TSG101: (adult stage, mass spec)
- CG12814: (adult stage, mass spec)
- CG3999: (adult stage, mass spec)
- CG31064: (adult stage, mass spec)
- Pcmt: (adult stage, mass spec)
- eRF1: (adult stage, mass spec)
- mRpS16: (adult stage, mass spec)
- Cyp6w1: (adult stage, mass spec); (adult stage, northern) PMID:10187818
- PIG-Z: (adult stage, mass spec)
- Ndc1: (adult stage, mass spec)
- SP1173: (adult stage, mass spec)
- Ranbp16: (adult stage, mass spec)
- Cyp6a8: (adult stage, mass spec)
- Cpr72Ec: (adult stage, mass spec)
- Mct1: (adult stage, mass spec)
- Grip84: (adult stage, mass spec)
- CG8008: (adult stage, mass spec)
- IscU: (adult stage, mass spec)
- CG8773: (adult stage, mass spec)
- Spn43Ab: (adult stage, mass spec)
- ND-75: (adult stage, mass spec)
- Snap29: (adult stage, mass spec)
- vig: (adult stage, mass spec)
- Mob4: (adult stage, mass spec)
- CG8630: (adult stage, mass spec)
- Frl: (adult stage, mass spec)
- CG15034: (adult stage, mass spec)
- CG8839 (uncharacterized protein): (adult stage, mass spec)
- CG15385: (adult stage, mass spec)
- GC2: (adult stage, mass spec)
- Ald2: (adult stage, mass spec)
- RpL10: (adult stage, mass spec)
- Sf3b3: (adult stage, mass spec)
- Atx2: (adult stage, mass spec)
- ND-13B: (adult stage, mass spec)
- Gbeta76C: (adult stage, mass spec); (adult stage, RT-PCR) PMID:20047983; 1 more
- Nup205: (adult stage, mass spec)
- Spase12: (adult stage, mass spec)
- Cyt-c1: (adult stage, mass spec)
- Sply: (adult stage, mass spec)
- Ir68a: (adult stage, RT-PCR) PMID:20808886
- e: (adult stage, mass spec)
- l(1)G0289: (adult stage, mass spec)
- Nlp (Nucleoplasmin): (adult stage, mass spec)
- CG5355: (adult stage, mass spec)
- CG7384 (uncharacterized protein): (adult stage, mass spec)
- fra: (adult stage, mass spec)
- Glys: (adult stage, mass spec)
- goe: (adult stage, mass spec)
- mRpL38: (adult stage, mass spec)
- mask: (adult stage, mass spec)
- CrebB: (adult stage, northern) PMID:7651429
- Dab: (adult stage, mass spec)
- CG9044: (adult stage, mass spec)
- CG7231: (adult stage, mass spec)
- PGAP5: (adult stage, mass spec)
- SrpRbeta: (adult stage, mass spec)
- Dp: (adult stage, mass spec)
- Mlc2: (adult stage, mass spec)
- Sec16: (adult stage, mass spec)
- Mmp1: (adult stage, mass spec)
- Spn28Dc: (adult stage, mass spec)
- UQCR-C2: (adult stage, mass spec)
- Nep6: (adult stage, mass spec)
- Tango1: (adult stage, mass spec)
- Ddc: (adult stage, transcript expression) PMID:2874495; (adult stage, mass spec)
- CG1979: (adult stage, mass spec)
- ND-B17: (adult stage, mass spec)
- CREG (Cellular Repressor of E1A-stimulated Genes): (adult stage, mass spec)
- emp: (adult stage, mass spec)
- CG43066: (adult stage, mass spec); (adult stage, northern) PMID:17443808
- Cyp4ac2: (adult stage, mass spec)
- wwk: (adult stage, mass spec)
- elm (ethanol sensitive with low memory): (adult stage, mass spec)
- CG8925: (adult stage, mass spec)
- CG9515: (adult stage, mass spec)
- CG7966 (uncharacterized protein): (adult stage, mass spec)
- Nop56: (adult stage, mass spec)
- eIF4G2: (adult stage, mass spec)
- Pdha: (adult stage, mass spec)
- CG17562: (adult stage, mass spec)
- TORIP: (adult stage, mass spec)
- CG6660 (uncharacterized protein): (adult stage, mass spec)
- Hk: (adult stage, mass spec)
- Sod2: (adult stage, mass spec)
- aux: (adult stage, mass spec)
- Mec2: (adult stage, mass spec)
- ort: (adult stage, RT-PCR) PMID:11753412; (adult stage, RT-PCR) PMID:16360945; 1 more
- eIF3b: (adult stage, mass spec)
- CG9231: (adult stage, mass spec)
- Gdap1: (adult stage, mass spec)
- ND-24: (adult stage, mass spec)
- CG32432: (adult stage, mass spec)
- Tret1-1: (adult stage, mass spec)
- otk2: (adult stage, mass spec)
- veil: (adult stage, mass spec)
- ND-51 (NADH dehydrogenase (ubiquinone) 51 kDa subunit): (adult stage, mass spec)
- CG17196: (adult stage, RT-PCR) PMID:18719403
- CG4483 (uncharacterized protein): (adult stage, mass spec); (adult stage, RT-PCR) PMID:18719403
- Snx6: (adult stage, mass spec)
- Mics1: (adult stage, mass spec)
- CG31482: (adult stage, mass spec)
- CG13364: (adult stage, mass spec)
- CG3706: (adult stage, mass spec)
- CG7458 (uncharacterized protein): (adult stage, mass spec)
- Lamtor5 (Late endosomal/lysosomal adaptor, MAPK and MTOR activator 5): (adult stage, mass spec)
- Msr-110: (adult stage, mass spec)
- Culd: (adult stage, mass spec)
- Arp1: (adult stage, mass spec)
- cN-IIIB: (adult stage, mass spec)
- CG3609: (adult stage, mass spec)
- CG7322: (adult stage, mass spec)
- CG4594: (adult stage, mass spec)
- GluProRS: (adult stage, mass spec)
- CG1172: (adult stage, mass spec)
- Chchd3: (adult stage, mass spec)
- AQP: (adult stage, mass spec)
- CG14777: (adult stage, mass spec)
- Tbc1d8-9: (adult stage, mass spec)
- Qsox3: (adult stage, mass spec)
- zormin: (adult stage, mass spec)
- Iswi: (adult stage, mass spec)
- Dsp1: (adult stage, western) PMID:9883584; (adult stage, mass spec)
- Shawl: (adult stage, mass spec)
- Dd: (adult stage, mass spec)
- CG4021: (adult stage, mass spec)
- mir-34: (day 30 of adulthood, northern) PMID:22343898; (day 5 of adulthood, northern) PMID:22343898; 1 more
- Cln3: (adult stage, mass spec)
- Drat: (adult stage, mass spec)
- Rab6: (adult stage, mass spec)
- CG33127: (adult stage, mass spec)
- Cht7: (adult stage, mass spec)
- Dlc90F: (adult stage, mass spec)
- Vamp7: (adult stage, mass spec)
- smog: (adult stage, mass spec)
- Ucp4A: (adult stage, mass spec)
- CG31659: (adult stage, mass spec)
- wun2: (adult stage, mass spec)
- anon-64Bd: (adult stage, northern) PMID:7789768
- CCHa2-R: (adult stage, mass spec)
- Alg9: (adult stage, mass spec)
- RpL23: (adult stage, mass spec)
- Myo28B1: (adult stage, mass spec)
- Snap24: (adult stage, mass spec)
- CG5177: (adult stage, mass spec)
- CG30122: (adult stage, mass spec)
- Sec5: (adult stage, mass spec)
- SdhCL: (adult stage, mass spec)
- SdhD: (adult stage, mass spec)
- CG17816: (adult stage, mass spec)
- SelT: (adult stage, mass spec)
- CG43402: (adult stage, mass spec)
- CG2871: (adult stage, mass spec)
- Spp: (adult stage, mass spec)
- Ubqn: (adult stage, mass spec)
- CG1428: (adult stage, mass spec)
- Vha13: (adult stage, mass spec)
- RpL18A: (adult stage, mass spec)
- RSG7: (adult stage, mass spec)
- RhoGAP93B: (adult stage, mass spec)
- Ufl1: (adult stage, mass spec)
- Cpr76Bd (Cuticular protein 76Bd): (adult stage, mass spec)
- Set: (adult stage, mass spec)
- PIP4K: (adult stage, mass spec); (adult stage, RT-PCR) PMID:25633995
- pzg: (adult stage, mass spec)
- Nlg3: (adult stage, mass spec)
- Sgsh: (adult stage, mass spec)
- Oatp30B: (adult stage, mass spec)
- sff: (adult stage, mass spec)
- Spn28B: (adult stage, mass spec)
- sky: (adult stage, mass spec)
- ERp44: (adult stage, mass spec)
- PIG-M: (adult stage, mass spec)
- Oat: (adult stage, mass spec)
- CG10062: (adult stage, mass spec)
- Msp300: (adult stage, mass spec)
- Indy: (adult stage, mass spec)
- CG9992: (adult stage, mass spec)
- Pi3K68D: (adult stage, mass spec)
- Ndae1: (adult stage, mass spec)
- CG7011: (adult stage, mass spec)
- alpha-Man-IIb: (adult stage, mass spec)
- Prosalpha2: (adult stage, mass spec)
- GluRIID: (adult stage, mass spec)
- Rheb: (adult stage, mass spec)
- CG1486: (adult stage, mass spec)
- Usp5: (adult stage, mass spec)
- Cyp1: (adult stage, mass spec)
- Pep: (adult stage, mass spec)
- CG11000: (adult stage, mass spec)
- Pgant9 (Polypeptide N-Acetylgalactosaminyltransferase 9): (adult stage, mass spec)
- Arc1: (adult stage, mass spec)
- CG33506: (adult stage, mass spec)
- CG30345: (adult stage, mass spec)
- CG4676: (adult stage, RT-PCR) PMID:18719403
- Evi5: (adult stage, mass spec)
- Ge-1: (adult stage, mass spec)
- CG15117: (adult stage, mass spec)
- Coq6: (adult stage, mass spec)
- CG30373: (adult stage, mass spec)
- nAChRbeta1: (adult stage, mass spec)
- CG1640: (adult stage, mass spec)
- nonA-l: (adult stage, mass spec)
- CG33233: (adult stage, mass spec)
- Trxr1: (adult stage, mass spec)
- Alas: (adult stage, mass spec)
- FER: (adult stage, mass spec)
- mRpL15: (adult stage, mass spec)
- pont: (adult stage, mass spec)
- CG10098: (adult stage, mass spec)
- syd: (adult stage, mass spec)
- anon-96Fc: (adult stage, northern) PMID:2276620
- qkr58E-1: (adult stage, mass spec)
- blanks: (adult stage, RT-PCR) PMID:21912621; (adult stage, mass spec)
- CG16782: (adult stage, mass spec)
- CG1236: (adult stage, mass spec)
- ND-30: (adult stage, mass spec)
- CG3841 (uncharacterized protein): (adult stage, mass spec)
- TrpRS-m: (adult stage, mass spec)
- RagC-D (Ras-related GTP binding C/D): (adult stage, mass spec)
- Fie (Fire exit): (adult stage, mass spec)
- Imp: (adult stage, mass spec)
- CG1354 (uncharacterized protein): (adult stage, mass spec)
- Cds: (adult stage, mass spec); (adult stage, western) PMID:7816135
- Fis1: (adult stage, mass spec)
- CG31776: (adult stage, mass spec)
- Pex16: (adult stage, mass spec)
- COX7AL2: (adult stage, mass spec)
- santa-maria: (adult stage, mass spec)
- sds22: (adult stage, mass spec)
- CG31266: (adult stage, mass spec)
- CG6495: (adult stage, mass spec)
- rtp: (adult stage, mass spec)
- CG3168: (adult stage, mass spec)
- Hacd1: (adult stage, mass spec)
- heix (heixuedian): (adult stage, mass spec)
- Arts (Artemis): (adult stage, mass spec)
- Pxt: (adult stage, mass spec)
- Cisd2: (adult stage, mass spec)
- RhoGAP18B: (adult stage, RT-PCR) PMID:17018286; (adult stage, northern) PMID:17018286
- Pur-alpha: (adult stage, mass spec)
- CG13605 (uncharacterized protein): (adult stage, mass spec)
- sturkopf: (adult stage, mass spec)
- Map205: (adult stage, mass spec)
- Lap1: (adult stage, mass spec)
- eya: (adult stage, northern) PMID:8431945
- mt:ND4: (adult stage, mass spec)
- Npc1a: (adult stage, mass spec)
- frj (farjavit): (adult stage, mass spec)
- CG42613 (uncharacterized protein): (adult stage, mass spec)
- CG11737: (adult stage, mass spec)
- CLS: (adult stage, mass spec)
- CG9525: (adult stage, mass spec)
- Hydr2: (adult stage, mass spec)
- CG10562: (adult stage, mass spec)
- CG9259: (adult stage, mass spec)
- Arms: (adult stage, mass spec)
- emei: (adult stage, mass spec)
- CG5390: (adult stage, mass spec)
- CG15611: (adult stage, mass spec)
- schuy: (adult stage, mass spec)
- CG11327: (adult stage, mass spec)
- Cyp12c1: (adult stage, mass spec)
- ens: (adult stage, mass spec)
- eEF1alpha2: (adult stage, mass spec)
- cher: (adult stage, mass spec)
- l(3)80Fj (lethal (3) 80Fj): (adult stage, mass spec)
- CG13579: (adult stage, mass spec)
- Nup133: (adult stage, mass spec)
- mRpL45: (adult stage, mass spec)
- Snx16: (adult stage, mass spec)
- Fkbp14: (adult stage, mass spec)
- CG4645: (adult stage, mass spec)
- hoip: (adult stage, mass spec)
- Nlg2: (adult stage, northern) PMID:21228178; (adult stage, mass spec); 2 more
- ZnT41F: (adult stage, mass spec)
- CG13096: (adult stage, mass spec)
- Nagk: (adult stage, mass spec)
- Clic (Chloride intracellular channel): (adult stage, mass spec)
- CG7369: (adult stage, mass spec)
- Sec15: (adult stage, mass spec)
- CG14629: (adult stage, mass spec)
- Rrp5: (adult stage, mass spec)
- CG14650: (adult stage, mass spec)
- Nt5b: (adult stage, mass spec)
- CG6656: (adult stage, mass spec)
- Egm (Enigma): (adult stage, mass spec)
- CG3061: (adult stage, mass spec)
- CG5276 (uncharacterized protein): (adult stage, mass spec)
- if: (adult stage, mass spec)
- Chchd2: (adult stage, mass spec)
- CG31689: (adult stage, mass spec)
- CG4592: (adult stage, mass spec)
- ClC-c: (adult stage, mass spec)
- CG17896: (adult stage, mass spec)
- prom: (adult stage, mass spec)
- Cpn: (adult stage, western) PMID:23077055
- fred: (adult stage, mass spec)
- Spn77Ba (Serpin 77Ba): (adult stage, mass spec)
- DCTN5-p25: (adult stage, mass spec)
- DnaJ-H (DnaJ homolog): (adult stage, mass spec)
- ND-B14.5B: (adult stage, mass spec)
- CG13285: (adult stage, mass spec)
- Mrgn1 (Mahogunin ring finger 1): (adult stage, mass spec)
- tsr: (adult stage, mass spec)
- Saysd1: (adult stage, mass spec)
- Septin4 (Septin 4): (adult stage, mass spec)
- CG17752: (adult stage, mass spec)
- Cnx99A: (adult stage, mass spec)
- CG4199: (adult stage, mass spec)
- wtrw: (adult stage, mass spec)
- AspRS: (adult stage, mass spec)
- san: (adult stage, mass spec)
- Tom20: (adult stage, mass spec)
- CARPA: (adult stage, mass spec)
- Glut1: (adult stage, mass spec)
- CG33523: (adult stage, mass spec)
- CG8915: (adult stage, mass spec)
- Jwa: (adult stage, mass spec)
- Hsc70-1: (adult stage, mass spec)
- Npc1b (Niemann-Pick type C-1b): (adult stage, mass spec)
- Rpn12: (adult stage, mass spec)
- Reg-14: (adult stage, northern) PMID:8749395
- CG31809: (adult stage, mass spec)
- Ufsp2: (adult stage, mass spec)
- Rsf1: (adult stage, mass spec)
- CG11125: (adult stage, mass spec)
- Nca: (adult stage, mass spec)
- CG12159: (adult stage, mass spec)
- ringer (ringmaker): (adult stage, mass spec); (adult stage, western) PMID:27422099
- CG17544: (adult stage, mass spec)
- SCAR (SCAR): (adult stage, mass spec)
- Got2: (adult stage, mass spec)
- Bcs1: (adult stage, mass spec)
- ClpP: (adult stage, mass spec)
- Cka: (adult stage, mass spec)
- GstD1: (adult stage, mass spec)
- CG10646: (adult stage, mass spec)
- CG3088: (adult stage, mass spec)
- bor: (adult stage, mass spec)
- KdelR: (adult stage, mass spec)
- CG18549: (adult stage, mass spec)
- AnxB11: (adult stage, mass spec)
- Septin2: (adult stage, mass spec)
- Tim8: (adult stage, mass spec)
- Gos28 (Golgi SNARE, 28 kDa): (adult stage, mass spec)
- wus: (adult stage, mass spec)
- galectin: (adult stage, mass spec)
- Prip: (adult stage, mass spec)
- CG1544: (adult stage, mass spec)
- Cyp9f2 (Cytochrome P450 9f2): (adult stage, mass spec)
- CG1907: (adult stage, mass spec)
- Sc2: (adult stage, mass spec)
- mRpL11: (adult stage, mass spec)
- HnRNP-K: (adult stage, mass spec)
- bsk: (adult stage, mass spec)
- CG9393: (adult stage, mass spec)
- mesh: (adult stage, mass spec)
- CG43078: (adult stage, mass spec)
- jdp: (adult stage, mass spec)
- msi: (adult stage, mass spec)
- CG34124: (adult stage, mass spec)
- mRpS9: (adult stage, mass spec)
- Mthfs: (adult stage, mass spec)
- CG6126: (adult stage, mass spec)
- CG42818: (adult stage, mass spec)
- Taz: (adult stage, mass spec)
- SdhAL: (adult stage, mass spec)
- CG5973: (adult stage, mass spec)
- CG3436: (adult stage, mass spec)
- Cyp9h1 (Cytochrome P450 9h1): (adult stage, mass spec)
- CG16985: (adult stage, mass spec)
- Adh: (adult stage, mass spec)
- RpL36: (adult stage, mass spec)
- Hml: (adult stage, mass spec)
- PH4alphaNE2: (adult stage, mass spec)
- mah: (adult stage, northern) PMID:17443808; (adult stage, mass spec)
- Acp53Ea: (adult stage, mass spec)
- Fgop2: (adult stage, mass spec)
- Eip63E: (adult stage, mass spec)
- AlaRS-m: (adult stage, mass spec)
- Lsp1beta: (adult stage, mass spec)
- eag: (adult stage, northern) PMID:1901818; (adult stage, mass spec)
- Alp12: (adult stage, mass spec)
- Lamtor3: (adult stage, mass spec)
- lwr: (adult stage, mass spec)
- sesB: (adult stage, RT-PCR) PMID:20009008; (adult stage, mass spec)
- Alp6: (adult stage, mass spec)
- ZnT77C: (adult stage, mass spec)
- Mhc: (adult stage, northern) PMID:2431291; (adult stage, mass spec)
- CG1317: (adult stage, mass spec)
- stj (straightjacket): (adult stage, mass spec)
- CG4572: (adult stage, mass spec)
- eIF3h: (adult stage, mass spec)
- Acp29AB: (adult stage, mass spec)
- CG13794: (adult stage, mass spec); (adult stage, northern) PMID:17443808
- Hacd2: (adult stage, mass spec)
- knk: (adult stage, mass spec)
- cv-d: (adult stage, mass spec)
- inaD (inactivation no afterpotential D): (adult stage, northern) PMID:7826638; (adult stage, western) PMID:23352167; 1 more
- Nsun2: (adult stage, mass spec)
- Frmd5: (adult stage, mass spec)
- CG1983 (uncharacterized protein): (adult stage, mass spec)
- CG31510 (uncharacterized protein): (adult stage, mass spec)
- mRpL2: (adult stage, mass spec)
- CG1513: (adult stage, mass spec)
- Vps26: (adult stage, mass spec)
- Ppcs (Phosphopantothenoylcysteine synthetase): (adult stage, mass spec)
- jp: (adult stage, mass spec)
- CG6420: (adult stage, mass spec)
- Rpn7: (adult stage, mass spec)
- Ant2: (adult stage, mass spec)
- Prosbeta2: (adult stage, mass spec)
- CG32857: (adult stage, mass spec)
- Trs23: (adult stage, mass spec)
- eIF4G1: (adult stage, mass spec)
- su(f): (adult stage, mass spec)
- Prp5: (adult stage, mass spec)
- CG7546: (adult stage, mass spec)
- Ca-alpha1T: (adult stage, mass spec)
- CG30392: (adult stage, mass spec)
- pkm: (adult stage, mass spec)
- Txl: (adult stage, mass spec)
- Gld: (adult stage, mass spec)
- CRIF: (adult stage, mass spec)
- CG16758: (adult stage, mass spec)
- CG9997: (adult stage, mass spec)
- S-Lap5: (adult stage, mass spec)
- Vha55: (adult stage, in situ reporter) PMID:8940044; (adult stage, mass spec)
- fab1: (adult stage, mass spec)
- Cbp82F: (adult stage, transcript expression)
- CG11334: (adult stage, mass spec)
- CG30394: (adult stage, northern) PMID:17443808; (adult stage, mass spec)
- CG17575: (adult stage, mass spec)
- Nfs1: (adult stage, mass spec)
- nAChRalpha3: (adult stage, mass spec)
- Best3: (adult stage, mass spec)
- Adar: (adult stage, western) PMID:19720447
- Gpo2: (adult stage, mass spec)
- CG9300: (adult stage, mass spec)
- CG17834: (adult stage, mass spec)
- anon-64Bf (anon-64Bf): (adult stage, northern) PMID:7789768
- Srg2: (adult stage, mass spec)
- clumsy: (adult stage, mass spec)
- CG31974: (adult stage, mass spec)
- CG17636: (adult stage, mass spec)
- CG9451: (adult stage, mass spec)
- egh: (adult stage, RNA in situ) PMID:16979554
- S6k: (adult stage, mass spec)
- CG7702: (adult stage, mass spec)
- Best1: (adult stage, mass spec)
- Osi15: (adult stage, mass spec)
- spartin (spartin): (adult stage, mass spec)
- Mvl (Malvolio): (adult stage, mass spec)
- CG17985: (adult stage, mass spec)
- CG3337: (adult stage, mass spec)
- Reg-11: (adult stage, northern) PMID:8749395
